Organism: Homo sapiens
Source: DisGeNET, all sources
Class: Neoplastic Process

Score 0.1 to 0.3 (1):
IDH1

Score below 0.1, mostly text-mined (20):
IDH2 TP53 MGMT MYBL1 ATP2A2 BRAF CDKN2A CDKN2B FABP7 CXCR3 IGFBP2 IGFBP5 CXCL10 REST SOX2 SYN1 SYP HMGA2 RCOR1 MLH3

Disease: Childhood Diffuse Astrocytoma
UMLS: C3899668
